# Arthrogryposis-renal dysfunction-cholestasis syndrome ORPHA:2697

Organism: Homo sapiens
Source: Enrichr library Orphanet Augmented 2021
Set type: genes associated with a disease
Resource: http://www.orphadata.org/

Genes (100):
MARS1, VPS33B, AREL1, ESYT1, ZBTB49, GPATCH3, TFIP11, CPSF3, FKBPL, KLHL12, VPS16, XPO6, HAUS4, KARS1, NIF3L1, WDR53, RNF25, MSTO1, CMTR1, DUS2, EDC3, TBC1D22B, DDX28, PPIH, RNF31,
ACTR5, SMARCAL1, ZKSCAN4, DHX16, GMPR2, NDST2, TTI1, EDEM2, DDX41, QARS, RNF113A, ZSWIM3, ZSCAN32, SETDB1, CLP1, TMCO6, ZNF174, ZNF691, INTS9, BUD13, ADPRM, AFG2B, GGA3, SEC24C, AP4B1,
ZBTB9, C2orf42, POLG, ZNF212, POLR3C, COG4, ZNF79, HARS2, EIF3D, R3HCC1L, RFXANK, CWF19L1, CCDC22, GLE1, EIF2B5, NUP85, TRAFD1, AAAS, TTC9C, CDC123, VIPAS39, ZNF18, TRPC4AP, TDP1, MKS1,
HNRNPA1L2, MED27, CLK2, UBL7, ALKBH1, CSTF2, LCMT1, ZNF408, VPS52, HPS6, ZNF416, AATF, CDC23, RFX5, WRAP53, TOE1, SMG8, LIN37, BORA, INTS14, C14orf93, DDX23, INTS4, KANSL2, POC5
